# Lactic acidemia

Organism: Homo sapiens
Source: DisGeNET, all sources
Class: Disease or Syndrome

Score below 0.1, mostly text-mined (12):
NDUFS6 FBXL4 ACADM TPP1 DLD PC TFAM TTPA UCN MRPS7 ACD NDUFA11

UMLS: C0347959
